craniosynostosis 1
Xenopus laevis, Alliance of Genome Resources disease annotations

A craniosynostosis that has material basis in heterozygous mutation in the TWIST1 gene on chromosome 7p21.

Identifier: DOID:0061010
Synonyms: craniosynostosis type 1; CRS1; TWIST1-related craniosynostosis
Parent terms: is a autosomal dominant disease; is a craniosynostosis
Evidence codes: IEA electronic annotation

Associated genes (2):
- twist1.L (twist family bHLH transcription factor 1 L homeolog): implicated via orthology, IEA based on TWIST1 (Hsa)
- twist1.S (twist family bHLH transcription factor 1 S homeolog): implicated via orthology, IEA based on TWIST1 (Hsa)
